Relations of Homo sapiens DEFB125 in curated interaction databases, through Pathway Commons

DEFB125 interacts with COL6A1 (BioGRID) [PMID 33961781]; COL6A2 (BioGRID) [PMID 33961781]; FBLN1 (BioGRID) [PMID 33961781]; FBN2 (BioGRID) [PMID 33961781]; FUT11 (BioGRID) [PMID 33961781]; GDF11 (BioGRID) [PMID 33961781]; GJA1 (BioGRID) [PMID 35391932]; LAMA3 (BioGRID) [PMID 33961781]; LMLN (BioGRID) [PMID 33961781]; LRP2 (BioGRID) [PMID 33961781]; MIB2 (BioGRID) [PMID 33961781]; OSCP1 (BioGRID) [PMID 33961781]; RNF123 (BioGRID) [PMID 33961781]; UBAC1 (BioGRID) [PMID 33961781]; UBR4 (BioGRID) [PMID 33961781]; WDR54 (BioGRID) [PMID 33961781]; ZYG11B (BioGRID) [PMID 33961781]; ZZEF1 (BioGRID) [PMID 33961781].